# dorsal nerve cord

Organism: Caenorhabditis elegans
Source: Alliance of Genome Resources curated wild-type expression

a bundle of nerve processes that runs along the dorsal mid-line of the animal.

Genes expressed here (284):
- aakg-4: (Nematoda Life Stage, in situ reporter) PMID:24516399
- abts-1: (Nematoda Life Stage, in situ reporter) PMID:15338614
- acs-19: (Nematoda Life Stage, in situ reporter) PMID:15338614
- acs-4: (larva Ce, in situ reporter) PMID:26121959; (adult Ce, in situ reporter) PMID:26121959
- ags-3: (Nematoda Life Stage, in situ reporter) PMID:21832186
- aipr-1: (Nematoda Life Stage, in situ reporter) PMID:29123133
- aldo-1: (Nematoda Life Stage, in situ reporter) PMID:21611156; (Nematoda Life Stage, in situ reporter) PMID:15338614
- alr-1: (Nematoda Life Stage, in situ reporter) PMID:17244357
- apl-1: (Nematoda Life Stage, in situ reporter) PMID:26125944
- arf-1: (Nematoda Life Stage, in situ reporter) PMID:15338614
- ari-1.1: (Nematoda Life Stage, in situ reporter) PMID:16457801
- arr-1: (Nematoda Life Stage, in situ reporter) PMID:15878875
- arrd-17: (Nematoda Life Stage, in situ reporter) PMID:22300764
- asna-1: (Nematoda Life Stage, in situ reporter) PMID:7581455
- atg-4.1: (Nematoda Life Stage, in situ reporter) PMID:17244357
- atx-2: (Nematoda Life Stage, in situ reporter) PMID:11303786
- atx-3: (Nematoda Life Stage, in situ reporter) PMID:17234717
- avr-14: (Nematoda Life Stage, in situ reporter) PMID:26156999
- avr-15: (Nematoda Life Stage, in situ reporter) PMID:9312045
- bir-1: (Nematoda Life Stage, in situ reporter) PMID:12084813
- blmp-1: (Nematoda Life Stage, in situ reporter) PMID:21177963
- C46E10.8 (C2H2-type domain-containing protein): (Nematoda Life Stage, in situ reporter) PMID:20026024; (Nematoda Life Stage, in situ reporter) PMID:17244357
- cah-4 (Alpha-carbonic anhydrase domain-containing protein): (Nematoda Life Stage, in situ reporter) PMID:19648295
- cbpl-1 (Cortactin-binding protein-2 N-terminal domain-containing protein): (Nematoda Life Stage, in situ reporter) PMID:15338614; (Nematoda Life Stage, in situ reporter) PMID:21611156
- ccch-2: (Nematoda Life Stage, in situ reporter) PMID:17244357
- ccch-3: (Nematoda Life Stage, in situ reporter) PMID:17244357
- ceh-10: (Nematoda Life Stage, in situ reporter) PMID:17244357
- ceh-13: (Nematoda Life Stage, in situ reporter) PMID:17244357
- ceh-14: (Nematoda Life Stage, in situ reporter) PMID:17244357
- ceh-17: (Nematoda Life Stage, in situ reporter) PMID:17244357
- ceh-18 (Homeobox protein ceh-18;POU domain protein): (Nematoda Life Stage, in situ reporter) PMID:17244357
- ceh-20: (Nematoda Life Stage, in situ reporter) PMID:17244357
- ceh-37: (Nematoda Life Stage, in situ reporter) PMID:17244357
- ceh-38: (Nematoda Life Stage, in situ reporter) PMID:9661672
- ceh-41: (Nematoda Life Stage, in situ reporter) PMID:17244357
- ceh-43 (Homeobox domain-containing protein;Homeobox protein ceh-43): (Nematoda Life Stage, in situ reporter) PMID:17244357
- ceh-44: (Nematoda Life Stage, in situ reporter) PMID:17244357
- ceh-48: (Nematoda Life Stage, in situ reporter) PMID:15338614
- ceh-49: (Nematoda Life Stage, in situ reporter) PMID:17244357
- ceh-5: (Nematoda Life Stage, in situ reporter) PMID:17244357
- ceh-57: (Nematoda Life Stage, in situ reporter) PMID:17244357
- ceh-58: (Nematoda Life Stage, in situ reporter) PMID:17244357
- ceh-62: (Nematoda Life Stage, in situ reporter) PMID:17244357
- ceh-74: (Nematoda Life Stage, in situ reporter) PMID:17244357
- ceh-75 (Homeobox domain-containing protein): (Nematoda Life Stage, in situ reporter) PMID:17244357
- ceh-79: (Nematoda Life Stage, in situ reporter) PMID:17244357
- ceh-81: (Nematoda Life Stage, in situ reporter) PMID:17244357
- ceh-85: (Nematoda Life Stage, in situ reporter) PMID:17244357
- ceh-9: (Nematoda Life Stage, in situ reporter) PMID:17244357
- ceh-90: (Nematoda Life Stage, in situ reporter) PMID:17244357
- ceh-91: (Nematoda Life Stage, in situ reporter) PMID:17244357
- cey-3: (Nematoda Life Stage, in situ reporter) PMID:17244357
- cle-1: (Nematoda Life Stage, immunohistochemistry) PMID:11257122
- clh-2: (Nematoda Life Stage, in situ reporter) PMID:10567397; (Nematoda Life Stage, in situ reporter) PMID:11078724
- clp-1: (Nematoda Life Stage, in situ reporter) PMID:22479198
- clp-4: (Nematoda Life Stage, in situ reporter) PMID:22479198
- cnb-1: (Nematoda Life Stage, in situ reporter) PMID:12221132
- cnnm-3: (Nematoda Life Stage, in situ reporter) PMID:15338614
- cnx-1: (Nematoda Life Stage, in situ reporter) PMID:16256074
- crb-3: (larva Ce, in situ reporter) PMID:25661870
- csnk-1: (Nematoda Life Stage, in situ reporter) PMID:37099597
- daf-19: (Nematoda Life Stage, in situ reporter) PMID:17244357
- daf-4: (Nematoda Life Stage, in situ reporter) PMID:9334330
- dbl-1: (Nematoda Life Stage, in situ reporter) PMID:9847238
- dct-13: (Nematoda Life Stage, in situ reporter) PMID:17244357
- dgk-4: (Nematoda Life Stage, in situ reporter) PMID:15338614
- die-1: (Nematoda Life Stage, in situ reporter) PMID:17244357
- dmd-9: (Nematoda Life Stage, in situ reporter) PMID:17244357
- drn-1: (Nematoda Life Stage, in situ reporter) PMID:22897658
- dve-1: (Nematoda Life Stage, in situ reporter) PMID:17244357
- dyb-1: (Nematoda Life Stage, in situ reporter) PMID:22131396
- dyn-1: (Nematoda Life Stage, immunohistochemistry) PMID:9802908
- eat-17: (Nematoda Life Stage, in situ reporter) PMID:15338614
- efl-2: (Nematoda Life Stage, in situ reporter) PMID:17244357
- egl-20: (Nematoda Life Stage, in situ reporter) PMID:30057120
- egl-3: (Nematoda Life Stage, in situ reporter) PMID:15338614
- egl-5: (Nematoda Life Stage, in situ reporter) PMID:17244357
- ehs-1: (Nematoda Life Stage, immunohistochemistry) PMID:11483962
- eor-1: (Nematoda Life Stage, in situ reporter) PMID:21177963
- exoc-7: (Nematoda Life Stage, in situ reporter) PMID:22389680
- F08G12.1: (Nematoda Life Stage, in situ reporter) PMID:15338614
- F16B4.4: (adult Ce, in situ reporter) PMID:20226563; (larva Ce, in situ reporter) PMID:20226563
- F26A1.7: (Nematoda Life Stage, in situ reporter) PMID:15338614
- F33H2.3: (Nematoda Life Stage, in situ reporter) PMID:15338614
- F37H8.5: (Nematoda Life Stage, in situ reporter) PMID:15338614; (Nematoda Life Stage, in situ reporter) PMID:21611156
- F58G1.2: (Nematoda Life Stage, in situ reporter) PMID:17244357
- fkb-6: (Nematoda Life Stage, in situ reporter) PMID:17610845
- fkh-2: (Nematoda Life Stage, in situ reporter) PMID:17244357
- fkh-9: (Nematoda Life Stage, in situ reporter) PMID:12568714
- flp-3: (Nematoda Life Stage, in situ reporter) PMID:22654674
- fmi-1: (Nematoda Life Stage, in situ reporter) PMID:22442082
- frm-3: (Nematoda Life Stage, in situ reporter) PMID:26575289
- gei-8: (Nematoda Life Stage, in situ reporter) PMID:23484030
- gid-8: (Nematoda Life Stage, in situ reporter) PMID:15338614; (Nematoda Life Stage, in situ reporter) PMID:21611156
- glb-11: (Nematoda Life Stage, in situ reporter) PMID:18844991
- glb-18: (Nematoda Life Stage, in situ reporter) PMID:15338614
- glb-3: (Nematoda Life Stage, in situ reporter) PMID:36370505
- glb-33: (Nematoda Life Stage, in situ reporter) PMID:25666609
- gly-2: (Nematoda Life Stage, in situ reporter) PMID:11937505
- gop-1: (Nematoda Life Stage, in situ reporter) PMID:28424218
- gpa-7: (Nematoda Life Stage, in situ reporter) PMID:15338614
- hex-1 (Beta-hexosaminidase A): (Nematoda Life Stage, in situ reporter) PMID:17636254; (Nematoda Life Stage, in situ reporter) PMID:15338614
- hid-1: (Nematoda Life Stage, in situ reporter) PMID:21115972
- hlh-11: (Nematoda Life Stage, in situ reporter) PMID:19855932
- hmbx-1: (Nematoda Life Stage, in situ reporter) PMID:17244357
- hmg-4: (Nematoda Life Stage, in situ reporter) PMID:17244357
- hmg-5: (Nematoda Life Stage, in situ reporter) PMID:17244357
- hrg-13: (Nematoda Life Stage, in situ reporter) PMID:15338614
- hst-2: (Nematoda Life Stage, in situ reporter) PMID:15671174
- ifb-1: (Nematoda Life Stage, in situ reporter) PMID:14529618
- ife-4: (Nematoda Life Stage, in situ reporter) PMID:15338614
- ins-17: (Nematoda Life Stage, in situ reporter) PMID:25372608
- ins-3: (Nematoda Life Stage, in situ reporter) PMID:11274053
- irx-1: (Nematoda Life Stage, in situ reporter) PMID:17244357
- itsn-1: (Nematoda Life Stage, in situ reporter) PMID:17942601; (Nematoda Life Stage, immunohistochemistry) PMID:17942601
- kcnl-2: (Nematoda Life Stage, in situ reporter) PMID:24040423
- klc-2: (Nematoda Life Stage, in situ reporter) PMID:15563606
- klp-11: (Nematoda Life Stage, immunohistochemistry) PMID:9950681
- klp-20: (L1 larva Ce, expression assay) PMID:36893881; (Nematoda Life Stage, in situ reporter) PMID:15338614
- klp-4: (Nematoda Life Stage, in situ reporter) PMID:22855524
- let-23: (Nematoda Life Stage, expression assay) PMID:33526581
- let-92: (Nematoda Life Stage, in situ reporter) PMID:15338614
- lev-1: (Nematoda Life Stage, in situ reporter) PMID:16466809
- lev-9: (Nematoda Life Stage, in situ reporter) PMID:19794415
- lim-4: (Nematoda Life Stage, in situ reporter) PMID:17244357
- lim-7: (Nematoda Life Stage, in situ reporter) PMID:17244357
- lin-10: (Nematoda Life Stage, immunohistochemistry) PMID:10359617; (Nematoda Life Stage, expression assay) PMID:33526581
- lin-11: (Nematoda Life Stage, in situ reporter) PMID:17244357
- lin-2: (Nematoda Life Stage, expression assay) PMID:33526581
- lin-39 (Homeobox protein lin-39): (Nematoda Life Stage, in situ reporter) PMID:17244357
- lin-7: (Nematoda Life Stage, expression assay) PMID:33526581
- lis-1: (Nematoda Life Stage, in situ reporter) PMID:11685578
- lsy-2: (Nematoda Life Stage, in situ reporter) PMID:17244357
- lsy-27: (Nematoda Life Stage, in situ reporter) PMID:17244357
- M03E7.1: (Nematoda Life Stage, in situ reporter) PMID:15338614
- mab-5: (Nematoda Life Stage, in situ reporter) PMID:17244357
- madd-4: (Nematoda Life Stage, in situ reporter) PMID:24896188; (Nematoda Life Stage, in situ reporter) PMID:22014523; 1 more
- mdl-1: (Nematoda Life Stage, in situ reporter) PMID:21177963; (Nematoda Life Stage, in situ reporter) PMID:17244357
- mec-5: (Nematoda Life Stage, in situ reporter) PMID:15338614
- mep-1: (Nematoda Life Stage, in situ reporter) PMID:17244357
- mex-5: (Nematoda Life Stage, in situ reporter) PMID:17244357
- mig-15: (Nematoda Life Stage, in situ reporter) PMID:11967148
- mir-34: (Nematoda Life Stage, in situ reporter) PMID:27905558
- mir-80: (Nematoda Life Stage, in situ reporter) PMID:24009527
- mir-86: (all stages Ce, in situ reporter) PMID:20226079
- mir-87: (all stages Ce, in situ reporter) PMID:20226079
- miz-1: (Nematoda Life Stage, in situ reporter) PMID:15338614
- mls-2 (Homeobox protein mls-2): (Nematoda Life Stage, in situ reporter) PMID:17244357
- mstr-1: (Nematoda Life Stage, in situ reporter) PMID:15338614
- nab-1: (Nematoda Life Stage, in situ reporter) PMID:17151015
- nape-1: (Nematoda Life Stage, in situ reporter) PMID:25423491
- nape-2 (N-acyl-phosphatidylethanolamine-hydrolyzing phospholipase D 2): (Nematoda Life Stage, in situ reporter) PMID:25423491
- nck-1: (Nematoda Life Stage, in situ reporter) PMID:21443870; (Nematoda Life Stage, in situ reporter) PMID:15338614
- ncx-3: (Nematoda Life Stage, in situ reporter) PMID:23893482
- ncx-4: (Nematoda Life Stage, in situ reporter) PMID:23893482
- nfya-1: (Nematoda Life Stage, in situ reporter) PMID:17244357
- nhr-123: (Nematoda Life Stage, in situ reporter) PMID:17244357
- nhr-187: (Nematoda Life Stage, in situ reporter) PMID:17244357
- nhr-213: (Nematoda Life Stage, in situ reporter) PMID:17244357
- nhr-40: (Nematoda Life Stage, in situ reporter) PMID:16920335
- nhr-43: (Nematoda Life Stage, in situ reporter) PMID:17244357; (Nematoda Life Stage, in situ reporter) PMID:16777607
- nhr-56: (Nematoda Life Stage, in situ reporter) PMID:17244357
- nhr-80 (Nuclear hormone receptor family member nhr-80): (Nematoda Life Stage, in situ reporter) PMID:21423649
- nlp-21 (Neuropeptide-Like Protein): (Nematoda Life Stage, in situ reporter) PMID:22654674
- nmgp-1: (adult hermaphrodite Ce, in situ reporter) PMID:34816431
- nnt-1: (Nematoda Life Stage, in situ reporter) PMID:12223207
- nob-1: (Nematoda Life Stage, in situ reporter) PMID:17244357
- npax-3: (Nematoda Life Stage, in situ reporter) PMID:17244357
- nra-4: (Nematoda Life Stage, in situ reporter) PMID:19609303; (Nematoda Life Stage, in situ reporter) PMID:15338614
- nspd-9: (Nematoda Life Stage, in situ reporter) PMID:15338614
- nssp-7: (Nematoda Life Stage, in situ reporter) PMID:15338614
- nte-1: (Nematoda Life Stage, in situ reporter) PMID:15338614
- ntl-2.1: (Nematoda Life Stage, in situ reporter) PMID:15338614
- odr-2: (Nematoda Life Stage, in situ reporter) PMID:16466809
- oig-4: (Nematoda Life Stage, in situ reporter) PMID:21252855
- oma-2: (Nematoda Life Stage, in situ reporter) PMID:17244357
- pad-2: (Nematoda Life Stage, in situ reporter) PMID:15233996
- pcm-1: (Nematoda Life Stage, in situ reporter) PMID:18977240
- pes-7: (Nematoda Life Stage, in situ reporter) PMID:15338614
- php-3: (Nematoda Life Stage, in situ reporter) PMID:17244357
- pld-1: (Nematoda Life Stage, in situ reporter) PMID:15338614
- pop-1: (Nematoda Life Stage, in situ reporter) PMID:17244357
- ppk-1: (Nematoda Life Stage, in situ reporter) PMID:15338614
- ppk-2: (Nematoda Life Stage, in situ reporter) PMID:15338614
- ppk-3 (1-phosphatidylinositol-3-phosphate 5-kinase): (Nematoda Life Stage, in situ reporter) PMID:16801682
- prel-1: (Nematoda Life Stage, in situ reporter) PMID:15338614
- prps-1: (Nematoda Life Stage, in situ reporter) PMID:31138122
- pxn-1: (Nematoda Life Stage, in situ reporter) PMID:25475546
- R07G3.8: (Nematoda Life Stage, in situ reporter) PMID:17244357
- rab-1: (Nematoda Life Stage, in situ reporter) PMID:15338614
- rab-10: (Nematoda Life Stage, in situ reporter) PMID:16394106
- rad-23: (newly molted young adult hermaphrodite Ce, in situ reporter) PMID:26490867
- rbf-1: (Nematoda Life Stage, immunohistochemistry) PMID:11717359
- rcan-1: (Nematoda Life Stage, in situ reporter) PMID:12684004
- rib-1 (Exostosin-1 homolog): (larva Ce, in situ reporter) PMID:28068429; (3-fold embryo Ce, in situ reporter) PMID:28068429; 3 more
- ric-4: (Nematoda Life Stage, immunohistochemistry) PMID:14529613
- rig-3 (Neuronal immunoglobulin domain-containing protein rig-3): (Nematoda Life Stage, in situ reporter) PMID:21745641
- rimb-1: (Nematoda Life Stage, in situ reporter) PMID:31530643
- riok-1: (Nematoda Life Stage, in situ reporter) PMID:24929033
- rpy-1: (Nematoda Life Stage, in situ reporter) PMID:15338614
- rsbp-1 (Abi_C domain-containing protein): (Nematoda Life Stage, in situ reporter) PMID:19923320; (Nematoda Life Stage, in situ reporter) PMID:21611156
- rskd-1: (Nematoda Life Stage, in situ reporter) PMID:11997343
- rund-1: (Nematoda Life Stage, in situ reporter) PMID:15338614
- sad-1: (Nematoda Life Stage, in situ reporter) PMID:11182085
- sams-1: (Nematoda Life Stage, in situ reporter) PMID:21389045
- sax-7: (Nematoda Life Stage, immunohistochemistry) PMID:24120132
- sdn-1: (Nematoda Life Stage, in situ reporter) PMID:28576860; (Nematoda Life Stage, immunohistochemistry) PMID:15456854
- seb-3: (Nematoda Life Stage, in situ reporter) PMID:22853648
- sec-6 (Exocyst complex component 3): (Nematoda Life Stage, in situ reporter) PMID:22389680
- shn-1: (Nematoda Life Stage, immunohistochemistry) PMID:15013747
- skp-1: (Nematoda Life Stage, in situ reporter) PMID:12084813
- slc-25A37: (Nematoda Life Stage, in situ reporter) PMID:15338614
- slo-1: (Nematoda Life Stage, in situ reporter) PMID:22131396
- slo-2: (Nematoda Life Stage, in situ reporter) PMID:15338614
- smo-1: (Nematoda Life Stage, in situ reporter) PMID:15338614
- smp-1: (Nematoda Life Stage, in situ reporter) PMID:15936335
- snb-1 (Synaptobrevin-1): (Nematoda Life Stage, in situ reporter) PMID:15338614; (Nematoda Life Stage, in situ reporter) PMID:10476681
- sng-1: (Nematoda Life Stage, immunohistochemistry) PMID:11514616
- snt-1: (Nematoda Life Stage, immunohistochemistry) PMID:8391930
- snt-3: (Nematoda Life Stage, in situ reporter) PMID:33570571
- snt-4: (Nematoda Life Stage, in situ reporter) PMID:15338614
- soap-1: (Nematoda Life Stage, in situ reporter) PMID:15338614
- sod-1: (Nematoda Life Stage, in situ reporter) PMID:28322326
- spg-20: (Nematoda Life Stage, in situ reporter) PMID:15338614
- sprp-4: (Nematoda Life Stage, in situ reporter) PMID:17244357
- sptf-3: (Nematoda Life Stage, in situ reporter) PMID:17244357; (Nematoda Life Stage, in situ reporter) PMID:16777607
- srab-14: (Nematoda Life Stage, in situ reporter) PMID:15338614
- srx-41: (Nematoda Life Stage, in situ reporter) PMID:17244357
- sta-1: (Nematoda Life Stage, in situ reporter) PMID:17244357
- stdh-1: (Nematoda Life Stage, in situ reporter) PMID:15338614
- syd-2: (Nematoda Life Stage, immunohistochemistry) PMID:15829635
- sym-4 (WD repeat-containing protein 44): (Nematoda Life Stage, in situ reporter) PMID:15338614
- T04B8.5 (Solute carrier family 12 member 9): (Nematoda Life Stage, in situ reporter) PMID:15338614
- T10B11.6: (Nematoda Life Stage, in situ reporter) PMID:15338614; (Nematoda Life Stage, in situ reporter) PMID:21611156
- T22D1.3 (CBS domain-containing protein;Inosine-5'-monophosphate dehydrogenase): (Nematoda Life Stage, in situ reporter) PMID:15338614
- T27A8.2: (Nematoda Life Stage, in situ reporter) PMID:17244357
- tba-1: (Nematoda Life Stage, immunohistochemistry) PMID:7742369
- tli-1: (Nematoda Life Stage, in situ reporter) PMID:15338614
- tlp-1: (Nematoda Life Stage, in situ reporter) PMID:17244357
- trxr-2: (Nematoda Life Stage, in situ reporter) PMID:22836943
- tsg-101: (Nematoda Life Stage, in situ reporter) PMID:15338614
- ttyh-1: (Nematoda Life Stage, in situ reporter) PMID:15338614
- twk-46: (Nematoda Life Stage, in situ reporter) PMID:15338614
- ubc-25: (Nematoda Life Stage, in situ reporter) PMID:12763049
- uggt-1: (Nematoda Life Stage, in situ reporter) PMID:22073243; (Nematoda Life Stage, in situ reporter) PMID:32885150
- unc-1: (Nematoda Life Stage, immunohistochemistry) PMID:11287347
- unc-10: (Nematoda Life Stage, immunohistochemistry) PMID:11559854
- unc-104: (Nematoda Life Stage, in situ reporter) PMID:15338614; (Nematoda Life Stage, in situ reporter) PMID:11356862; 1 more
- unc-11: (Nematoda Life Stage, immunohistochemistry) PMID:10397769
- unc-115 (Actin-binding lim zn-finger protein limatin involved in axon guidance): (Nematoda Life Stage, in situ reporter) PMID:11182085
- unc-116 (Kinesin heavy chain): (Nematoda Life Stage, in situ reporter) PMID:15338614; (Nematoda Life Stage, in situ reporter) PMID:15563606
- unc-119: (Nematoda Life Stage, in situ reporter) PMID:8582641
- unc-13: (Nematoda Life Stage, in situ reporter) PMID:15338614
- unc-17: (Nematoda Life Stage, immunohistochemistry) PMID:8342028
- unc-26: (Nematoda Life Stage, in situ reporter) PMID:18094048; (Nematoda Life Stage, in situ reporter) PMID:15338614
- unc-29: (Nematoda Life Stage, immunohistochemistry) PMID:15457263
- unc-31: (adult Ce, expression assay) PMID:36302635
- unc-32: (Nematoda Life Stage, in situ reporter) PMID:11110798
- unc-38 (Acetylcholine receptor subunit alpha-type unc-38): (Nematoda Life Stage, in situ reporter) PMID:16466809; (Nematoda Life Stage, in situ reporter) PMID:16467519
- unc-41: (Nematoda Life Stage, immunohistochemistry) PMID:22808098
- unc-43: (Nematoda Life Stage, immunohistochemistry) PMID:10647014
- unc-49: (Nematoda Life Stage, in situ reporter) PMID:12684444
- unc-5 (Netrin receptor unc-5): (Nematoda Life Stage, in situ reporter) PMID:12435363
- unc-57: (Nematoda Life Stage, in situ reporter) PMID:15338614
- unc-64: (Nematoda Life Stage, immunohistochemistry) PMID:9614171
- unc-69: (Nematoda Life Stage, in situ reporter) PMID:16725058
- unc-76: (Nematoda Life Stage, immunohistochemistry) PMID:9096408
- unc-9: (Nematoda Life Stage, in situ reporter) PMID:16434400
- vab-2: (Nematoda Life Stage, immunohistochemistry) PMID:10619431
- vab-3: (Nematoda Life Stage, in situ reporter) PMID:17244357
- vab-7: (Nematoda Life Stage, in situ reporter) PMID:17244357
- vdac-1: (Nematoda Life Stage, in situ reporter) PMID:15338614
- vha-16 (V-type proton ATPase subunit): (Nematoda Life Stage, in situ reporter) PMID:15338614
- vps-37: (Nematoda Life Stage, in situ reporter) PMID:15338614
- W05H12.1: (Nematoda Life Stage, in situ reporter) PMID:17244357
- wdr-23: (Nematoda Life Stage, in situ reporter) PMID:15338614
- xnp-1: (Nematoda Life Stage, in situ reporter) PMID:15338614
- Y116A8C.20: (Nematoda Life Stage, in situ reporter) PMID:17244357
- zag-1: (Nematoda Life Stage, in situ reporter) PMID:17244357
- ZK287.1: (Nematoda Life Stage, in situ reporter) PMID:15338614
- znf-782 (C2H2-type domain-containing protein): (Nematoda Life Stage, in situ reporter) PMID:17244357
- ztf-22: (Nematoda Life Stage, in situ reporter) PMID:17244357
- ztf-25: (Nematoda Life Stage, in situ reporter) PMID:17244357
- ztf-8: (Nematoda Life Stage, in situ reporter) PMID:17244357; (Nematoda Life Stage, in situ reporter) PMID:16777607

Identifier: WBbt:0006750
Parent terms: is a Anatomy; part of somatic nervous system
